GO term: miRNA-mediated post-transcriptional gene silencing
Species: Sus scrofa
Database: Gene Ontology annotations
Description: A post-transcriptional gene silencing pathway in which regulatory microRNAs (miRNAs) elicit silencing of specific target genes. miRNAs are endogenous 21-24 nucleotide small RNAs processed from stem-loop RNA precursors (pre-miRNAs). Once incorporated into a RNA-induced silencing complex (RISC), miRNAs can downregulate protein production by either of two posttranscriptional mechanisms: endonucleolytic cleavage of the RNA (often mRNA) or mRNA translational repression, usually accompanied by poly-A tail shortening and subsequent degradation of the mRNA. miRNAs are present in all the animals and in plants, whereas siRNAs are present in lower animals and in plants.
Identifier: GO:0035195
Synonyms: gene silencing by microRNA; gene silencing by miRNA; microRNA-mediated gene silencing
Parent terms: is a regulatory ncRNA-mediated post-transcriptional gene silencing
Child terms with annotated genes: miRNA-mediated gene silencing by inhibition of translation (6); miRNA-mediated gene silencing by mRNA destabilization (2); pre-miRNA export from nucleus (1)
Aspect: biological process
Evidence codes: IBA biological aspect of ancestor; IEA electronic annotation; IMP mutant phenotype

Genes annotated directly (5):
- MIR181A-1 (microRNA mir-181a-1): involved in, IMP (has input TNF; occurs in adipocyte) PMID:24098322; IEA
- MIR92A-1 (microRNA mir-92a-1): involved in, IMP (has input ITGA5) PMID:23897866; IEA
- TNRC6A (trinucleotide repeat containing adaptor 6A): involved in, IBA; IEA
- TNRC6B (trinucleotide repeat containing adaptor 6B): involved in, IBA
- TNRC6C (trinucleotide repeat containing adaptor 6C): involved in, IBA; IEA

Genes annotated directly: involved in, IEA (239):
CNOT1 DHX9 LOC106509069 MIR1 MIR1-2 MIR100 MIR101-1 MIR101-2 MIR103-1 MIR103-2 MIR105-1 MIR105-2 MIR106A MIR106B MIR107 MIR10A MIR10B MIR122 MIR1224 MIR124-3 MIR1249-1 MIR124A-1 MIR124A-2 MIR1251 MIR125A
MIR125B-1 MIR125B-2 MIR127 MIR129-2 MIR1296 MIR129A MIR129B MIR1306 MIR1307 MIR130A MIR132 MIR133A-1 MIR133A-2 MIR133A1 MIR133B MIR135-1 MIR135-2 MIR135B MIR136 MIR137 MIR138 MIR138-2 MIR1388 MIR140 MIR141
MIR142 MIR143 MIR144 MIR145 MIR146A MIR146B MIR148A MIR148B MIR149 MIR150-2 MIR151 MIR151A MIR152 MIR155 MIR15A MIR15B MIR16-1 MIR16-2 MIR17 MIR181A-2 MIR181B-2 MIR181C MIR182 MIR183 MIR184
MIR186 MIR187 MIR18A MIR18B MIR190A MIR190B MIR191 MIR1912 MIR192 MIR193A MIR193B MIR194A MIR194B MIR195 MIR196A-1 MIR196A-2 MIR196A1 MIR196B-1 MIR196B-2 MIR199A-1 MIR199A-2 MIR199A2 MIR199B MIR19A MIR19B-1
MIR19B-2 MIR200B MIR205 MIR206 MIR208A MIR208B MIR20A MIR20B-1 MIR210 MIR212 MIR214 MIR215 MIR216-1 MIR216-2 MIR217-1 MIR217-2 MIR218-1 MIR218-2 MIR218B MIR219A MIR219A2 MIR219B MIR224 MIR23A MIR23B
MIR24-1 MIR24-2 MIR25 MIR26A MIR26B MIR28 MIR296 MIR299 MIR29A MIR29B-1 MIR29B-2 MIR29C MIR30A MIR30B MIR30C-1 MIR30C-2 MIR30D MIR30E MIR31 MIR32 MIR320 MIR323 MIR323A MIR324 MIR326
MIR328 MIR330 MIR331 MIR335 MIR338 MIR339-1 MIR33B MIR340-1 MIR340-2 MIR342 MIR345-1 MIR345-2 MIR34A MIR34C-1 MIR361 MIR363-1 MIR369 MIR370 MIR371 MIR374A MIR374B MIR375 MIR378-1 MIR381 MIR382
MIR383 MIR423 MIR424 MIR425 MIR431 MIR432 MIR450A MIR450B MIR450C MIR451 MIR452 MIR454 MIR455 MIR484 MIR486-2 MIR487B MIR488 MIR489 MIR490-1 MIR491 MIR494 MIR497 MIR499 MIR500 MIR503
MIR504 MIR505 MIR542 MIR544A MIR551A MIR574 MIR582 MIR592 MIR615 MIR628 MIR652 MIR671 MIR676-1 MIR676-2 MIR7-1 MIR7-2 MIR708 MIR744 MIR761 MIR874 MIR876 MIR885 MIR9-1 MIR9-2 MIR9-3
MIR92A-2 MIR96 MIR98 MIR99A MIR99B MIRLET7A-1 MIRLET7A-2 MIRLET7C MIRLET7D MIRLET7E MIRLET7F-1 MIRLET7F-2 MIRLET7G MIRLET7I

Complexes and other annotated entities (198):
- microRNA mir-20b-1 (ENSSSCG00025043810.1, ENSSSCG00065047668.1, ENSSSCG00070029905.1): involved in, IEA
- lncRNA (ENSSSCG00015058927.1): involved in, IEA
- lncRNA (ENSSSCG00035005333.1): involved in, IEA
- lncRNA (ENSSSCG00030038959.1): involved in, IEA
- microRNA mir-335 (multiple genes): involved in, IEA
- lncRNA (ENSSSCG00035017423.1, ENSSSCG00055007488.1, ENSSSCG00065072427.1): involved in, IEA
- lncRNA (ENSSSCG00055000606.1): involved in, IEA
- miRNA (ENSSSCG00045003753.1): involved in, IEA
- lncRNA (ENSSSCG00025057943.1): involved in, IEA
- lncRNA (ENSSSCG00025026070.1): involved in, IEA
- lncRNA (ENSSSCG00030070772.1): involved in, IEA
- miRNA (ENSSSCG00000019124.3): involved in, IEA
- miRNA (ENSSSCG00015080583.1, ENSSSCG00025043785.1, ENSSSCG00065047635.1, ENSSSCG00070029904.1): involved in, IEA
- microRNA ssc-mir-376b precursor: involved in, IEA
- lncRNA (ENSSSCG00065018775.1): involved in, IEA
- lncRNA (ENSSSCG00000057406.1): involved in, IEA
- lncRNA (ENSSSCG00060073452.1): involved in, IEA
- microRNA mir-18 precursor: involved in, IEA
- lncRNA (ENSSSCG00025044876.1): involved in, IEA
- lncRNA (ENSSSCG00045009442.1): involved in, IEA
- lncRNA (ENSSSCG00025014348.1, ENSSSCG00040006726.1, ENSSSCG00055010548.1): involved in, IEA
- microRNA mir-23a (multiple genes): involved in, IEA
- lncRNA (ENSSSCG00050042650.1): involved in, IEA
- lncRNA (ENSSSCG00050015266.1): involved in, IEA
- lncRNA (ENSSSCG00040014789.1): involved in, IEA
- microRNA let-7e (multiple genes): involved in, IEA
- lncRNA (ENSSSCG00040075937.1): involved in, IEA
- miRNA (ENSSSCG00015072239.1): involved in, IEA
- lncRNA (ENSSSCG00060061634.1): involved in, IEA
- lncRNA (ENSSSCG00045024720.1): involved in, IEA
- lncRNA (ENSSSCG00050003418.1): involved in, IEA
- lncRNA (ENSSSCG00065039087.1): involved in, IEA
- lncRNA (ENSSSCG00000052412.1): involved in, IEA
- lncRNA (ENSSSCG00015061904.1): involved in, IEA
- lncRNA (ENSSSCG00045026655.1): involved in, IEA
- lncRNA (ENSSSCG00065002821.1): involved in, IEA
- lncRNA (ENSSSCG00060042648.1): involved in, IEA
- lncRNA (ENSSSCG00050029078.1): involved in, IEA
- lncRNA (ENSSSCG00000041959.1): involved in, IEA
- miRNA (multiple genes): involved in, IEA
- lncRNA (ENSSSCG00060016015.1): involved in, IEA
- lncRNA (ENSSSCG00070009806.1): involved in, IEA
- lncRNA (ENSSSCG00040052363.1): involved in, IEA
- lncRNA (ENSSSCG00000055580.1): involved in, IEA
- lncRNA (ENSSSCG00030064249.1): involved in, IEA
- lncRNA (ENSSSCG00015063657.1): involved in, IEA
- lncRNA (ENSSSCG00000051820.1): involved in, IEA
- lncRNA (ENSSSCG00035031585.1): involved in, IEA
- lncRNA (ENSSSCG00045035842.1): involved in, IEA
- lncRNA (ENSSSCG00005023834.1): involved in, IEA
- lncRNA (ENSSSCG00065051274.1): involved in, IEA
- microRNA mir-30e (ENSSSCG00005004734.1): involved in, IEA
- lncRNA (ENSSSCG00025007762.1): involved in, IEA
- precursor microRNA ssc-mir48: involved in, IEA
- lncRNA (ENSSSCG00060048970.1): involved in, IEA
- lncRNA (ENSSSCG00035080279.1): involved in, IEA
- lncRNA (ENSSSCG00000052469.1): involved in, IEA
- lncRNA (ENSSSCG00065066821.1): involved in, IEA
- microRNA ssc-mir-376c precursor: involved in, IEA
- lncRNA (ENSSSCG00055008455.1): involved in, IEA
- lncRNA (ENSSSCG00070012624.1): involved in, IEA
- lncRNA (ENSSSCG00070019324.1): involved in, IEA
- lncRNA (ENSSSCG00035005059.1): involved in, IEA
- lncRNA (ENSSSCG00035010231.1): involved in, IEA
- lncRNA (ENSSSCG00040052341.1): involved in, IEA
- lncRNA (ENSSSCG00035018690.1): involved in, IEA
- miRNA (ENSSSCG00005014388.1): involved in, IEA
- miRNA (ENSSSCG00005021179.1): involved in, IEA
- lncRNA (ENSSSCG00035039562.1): involved in, IEA
- lncRNA (ENSSSCG00030050202.1): involved in, IEA
- lncRNA (ENSSSCG00030015892.1): involved in, IEA
- lncRNA (ENSSSCG00055021859.1): involved in, IEA
- precursor microRNA ssc-mir7: involved in, IEA
- lncRNA (ENSSSCG00030050147.1): involved in, IEA
- lncRNA (ENSSSCG00000053509.1): involved in, IEA
- lncRNA (ENSSSCG00060045413.1): involved in, IEA
- lncRNA (ENSSSCG00030065129.1): involved in, IEA
- lncRNA (ENSSSCG00060042748.1): involved in, IEA
- lncRNA (ENSSSCG00040034355.1): involved in, IEA
- lncRNA (ENSSSCG00035074187.1): involved in, IEA
- lncRNA (ENSSSCG00005043673.1): involved in, IEA
- lncRNA (ENSSSCG00000058584.1): involved in, IEA
- lncRNA (ENSSSCG00070020751.1): involved in, IEA
- lncRNA (ENSSSCG00035080181.1): involved in, IEA
- lncRNA (ENSSSCG00070027526.1): involved in, IEA
- lncRNA (ENSSSCG00005023219.1): involved in, IEA
- lncRNA (ENSSSCG00070026206.1): involved in, IEA
- lncRNA (ENSSSCG00030035556.1): involved in, IEA
- uncharacterized LOC110258356 (ENSSSCG00030038933.1): involved in, IEA
- ssc-mir-24-2 (multiple genes): involved in, IEA
- lncRNA (ENSSSCG00025031324.1): involved in, IEA
- lncRNA (ENSSSCG00015021164.1): involved in, IEA
- lncRNA (ENSSSCG00000057171.1): involved in, IEA
- lncRNA (ENSSSCG00030057905.1): involved in, IEA
- lncRNA (ENSSSCG00030005926.1, ENSSSCG00060051455.1): involved in, IEA
- lncRNA (ENSSSCG00065058070.1): involved in, IEA
- lncRNA (ENSSSCG00040006149.1): involved in, IEA
- lncRNA (ENSSSCG00000042598.1, ENSSSCG00025046374.1, ENSSSCG00035009478.1, ENSSSCG00050026574.1): involved in, IEA
- ssc-mir-411 (multiple genes): involved in, IEA
- lncRNA (ENSSSCG00030043504.1): involved in, IEA
- lncRNA (ENSSSCG00025054506.1): involved in, IEA
- lncRNA (ENSSSCG00030011495.1): involved in, IEA
- ssc-mir-376c (multiple genes): involved in, IEA
- lncRNA (ENSSSCG00035037292.1): involved in, IEA
- precursor microRNA ssc-mir109: involved in, IEA
- microRNA ssc-mir-532 precursor: involved in, IEA
- lncRNA (ENSSSCG00050044950.1): involved in, IEA
- precursor microRNA ssc-mir58: involved in, IEA
- lncRNA (ENSSSCG00070028794.1): involved in, IEA
- lncRNA (ENSSSCG00015041889.1): involved in, IEA
- lncRNA (ENSSSCG00050042374.1): involved in, IEA
- miRNA (ENSSSCG00005021601.1, ENSSSCG00040067316.1): involved in, IEA
- lncRNA (ENSSSCG00050031976.1): involved in, IEA
- lncRNA (ENSSSCG00015079997.1): involved in, IEA
- lncRNA (ENSSSCG00045000530.1): involved in, IEA
- lncRNA (ENSSSCG00035062526.1): involved in, IEA
- miRNA (ENSSSCG00055015157.1): involved in, IEA
- lncRNA (ENSSSCG00030035522.1): involved in, IEA
- miRNA (ENSSSCG00005040450.1): involved in, IEA
- miRNA (ENSSSCG00005039199.1, ENSSSCG00030064023.1, ENSSSCG00060024594.1): involved in, IEA
- lncRNA (ENSSSCG00015030110.1): involved in, IEA
- lncRNA (ENSSSCG00040070372.1): involved in, IEA
- microRNA mir-182 (ENSSSCG00015080627.1): involved in, IEA
- lncRNA (ENSSSCG00055022506.1): involved in, IEA
- lncRNA (ENSSSCG00025053836.1): involved in, IEA
- lncRNA (ENSSSCG00035058063.1): involved in, IEA
- lncRNA (ENSSSCG00015066159.1): involved in, IEA
- lncRNA (ENSSSCG00025033579.1): involved in, IEA
- lncRNA (ENSSSCG00025047290.1): involved in, IEA
- lncRNA (ENSSSCG00005038453.1, ENSSSCG00055012196.1): involved in, IEA
- lncRNA (ENSSSCG00060055762.1): involved in, IEA
- lncRNA (ENSSSCG00030021448.1): involved in, IEA
- lncRNA (ENSSSCG00050040126.1): involved in, IEA
- microRNA ssc-mir-362 precursor: involved in, IEA
- microRNA ssc-mir-376a precursor: involved in, IEA
- lncRNA (ENSSSCG00055009287.1): involved in, IEA
- lncRNA (ENSSSCG00005014071.1): involved in, IEA
- lncRNA (ENSSSCG00000056980.1): involved in, IEA
- lncRNA (ENSSSCG00045021389.1): involved in, IEA
- lncRNA (ENSSSCG00005038826.1): involved in, IEA
- lncRNA (ENSSSCG00050000085.1): involved in, IEA
- microRNA mir-19a precursor: involved in, IEA
- lncRNA (ENSSSCG00000045555.1): involved in, IEA
- lncRNA (ENSSSCG00025068559.1): involved in, IEA
- lncRNA (ENSSSCG00040002000.1): involved in, IEA
- lncRNA (ENSSSCG00045031810.1): involved in, IEA
- lncRNA (ENSSSCG00055028758.1): involved in, IEA
- lncRNA (ENSSSCG00005032853.1): involved in, IEA
- lncRNA (ENSSSCG00065025752.1): involved in, IEA
- lncRNA (ENSSSCG00005032319.1): involved in, IEA
- lncRNA (ENSSSCG00050063911.1): involved in, IEA
- lncRNA (ENSSSCG00035015365.1, ENSSSCG00045009033.1): involved in, IEA
- lncRNA (ENSSSCG00015008666.1): involved in, IEA
- lncRNA (ENSSSCG00005012056.1): involved in, IEA
- lncRNA (ENSSSCG00050041105.1): involved in, IEA
- lncRNA (ENSSSCG00050020578.1): involved in, IEA
- lncRNA (ENSSSCG00050075904.1): involved in, IEA
- lncRNA (ENSSSCG00000046741.1): involved in, IEA
- lncRNA (ENSSSCG00045029039.1, ENSSSCG00055005282.1): involved in, IEA
- lncRNA (ENSSSCG00055000385.1): involved in, IEA
- lncRNA (ENSSSCG00035011888.1): involved in, IEA
- lncRNA (ENSSSCG00065027218.1): involved in, IEA
- lncRNA (ENSSSCG00025054639.1): involved in, IEA
- lncRNA (ENSSSCG00040015958.1): involved in, IEA
- lncRNA (ENSSSCG00070022577.1): involved in, IEA
- lncRNA (ENSSSCG00040075982.1): involved in, IEA
- lncRNA (ENSSSCG00025068021.1): involved in, IEA
- lncRNA (ENSSSCG00015074470.1): involved in, IEA
- microRNA mir-26b (ENSSSCG00005030429.1): involved in, IEA
- lncRNA (ENSSSCG00060007842.1): involved in, IEA
- lncRNA (ENSSSCG00050001766.1): involved in, IEA
- lncRNA (ENSSSCG00015005181.1): involved in, IEA
- miRNA (ENSSSCG00005011693.1): involved in, IEA
- lncRNA (ENSSSCG00000053707.1): involved in, IEA
- precursor microRNA ssc-mir20: involved in, IEA
- lncRNA (ENSSSCG00000041042.2): involved in, IEA
- lncRNA (ENSSSCG00055000190.1): involved in, IEA
- lncRNA (ENSSSCG00045028197.1): involved in, IEA
- lncRNA (ENSSSCG00030052800.1): involved in, IEA
- lncRNA (ENSSSCG00060031137.1): involved in, IEA
- lncRNA (ENSSSCG00025014146.1): involved in, IEA
- lncRNA (ENSSSCG00065041053.1): involved in, IEA
- precursor microRNA ssc-mir42: involved in, IEA
- lncRNA (ENSSSCG00005035065.1): involved in, IEA
- precursor microRNA ssc-mir1: involved in, IEA
- lncRNA (ENSSSCG00040013979.1): involved in, IEA
- lncRNA (ENSSSCG00060044986.1): involved in, IEA
- lncRNA (ENSSSCG00035050514.1): involved in, IEA
- lncRNA (ENSSSCG00025004303.1): involved in, IEA
- lncRNA (ENSSSCG00055012178.1): involved in, IEA
- lncRNA (ENSSSCG00015080623.1): involved in, IEA
- lncRNA (ENSSSCG00065031015.1): involved in, IEA
- lncRNA (ENSSSCG00025026070.1, ENSSSCG00055029053.1): involved in, IEA
- lncRNA (ENSSSCG00060077172.1): involved in, IEA
- lncRNA (ENSSSCG00015071740.1): involved in, IEA
- lncRNA (ENSSSCG00030032520.1): involved in, IEA
- lncRNA (ENSSSCG00045028258.1): involved in, IEA
- lncRNA (ENSSSCG00045014148.1): involved in, IEA

Further genes annotated to more specific terms (7):
AGO2, CNOT6, EIF4G1, LIMD1, TRIM71, WTIP, XPO5
